# Inherited isolated arrhythmogenic ventricular dysplasia, biventricular variant

Organism: Homo sapiens
Source: Orphanet rare diseases and associated genes

Associated genes (11):
- CTNNA3 (catenin alpha 3): disease-causing germline mutation(s), PMID:23136403
- PKP2 (plakophilin 2): disease-causing germline mutation(s), PMID:20301310
- TTN (titin): disease-causing germline mutation(s) (loss of function), PMID:21810661
- JUP (junction plakoglobin): disease-causing germline mutation(s), PMID:20301310
- DSP (desmoplakin): disease-causing germline mutation(s), PMID:20301310
- LMNA (lamin A/C): disease-causing germline mutation(s), (not yet assessed) PMID:23736219 PMID:22199124
- LDB3 (LIM domain binding 3): disease-causing germline mutation(s), PMID:25041374
- TMEM43 (transmembrane protein 43): disease-causing germline mutation(s) (loss of function), PMID:20301310
- DSG2 (desmoglein 2): disease-causing germline mutation(s), PMID:20301310
- TGFB3 (transforming growth factor beta 3): disease-causing germline mutation(s), PMID:20301310
- DSC2 (desmocollin 2): disease-causing germline mutation(s), PMID:20301310

Identifier: ORPHA:293899
Parent terms: is a Inherited isolated arrhythmogenic cardiomyopathy
